Disease: Bartter disease type 1
Species: Danio rerio
Database: Alliance of Genome Resources disease annotations
Description: A Bartter disease that has material basis in homozygous or compound heterozygous mutation in the sodium-potassium-chloride cotransporter-2 gene (SLC12A1) on chromosome 15q21.
Identifier: DOID:0110142
Synonyms: BARTS1; Bartter syndrome type 1; Bartter syndrome type 1 antenatal; Hyperprostaglandin E syndrome 1; HYPOKALEMIC ALKALOSIS WITH HYPERCALCIURIA 1, ANTENATAL; Hypokalemic alkalosis with hypercalciuria, antenatal
Parent terms: is a Bartter disease
Evidence codes: IEA electronic annotation

Associated genes (1):
- slc12a1 (solute carrier family 12 member 1): implicated via orthology, IEA based on SLC12A1 (Hsa), Slc12a1 (Mmu)
